Set: Autosomal dominant hypocalcemia ORPHA:428
Species: Homo sapiens
Database: Enrichr library Orphanet Augmented 2021
Set type: genes associated with a disease
Resource: http://www.orphadata.org/

Genes (102):
- AC009014
- ADCY6 (adenylate cyclase 6)
- AGRN (agrin)
- AMOTL2 (angiomotin like 2)
- ARHGAP39 (Rho GTPase activating protein 39)
- ARHGEF16 (Rho guanine nucleotide exchange factor 16)
- ARHGEF17 (Rho guanine nucleotide exchange factor 17)
- ATP1B1 (ATPase Na+/K+ transporting subunit beta 1)
- BCAR1 (BCAR1 scaffold protein, Cas family member)
- BOK (BCL2 family apoptosis regulator BOK)
- CADPS2 (calcium dependent secretion activator 2)
- CAMSAP3 (calmodulin regulated spectrin associated protein family member 3)
- CARD10 (caspase recruitment domain family member 10)
- CASKIN2 (CASK interacting protein 2)
- CASR (calcium sensing receptor)
- CD276 (CD276 molecule)
- CDC42BPB (CDC42 binding protein kinase beta)
- CDC42EP4 (CDC42 effector protein 4)
- CDC42EP5 (CDC42 effector protein 5)
- CEP170B (centrosomal protein 170B)
- CGN (cingulin)
- CNOT12 (CCR4-NOT transcription complex subunit 12)
- COL4A2 (collagen type IV alpha 2 chain)
- CPE (carboxypeptidase E)
- CTNND1 (catenin delta 1)
- CTTN (cortactin)
- CYS1 (cystin 1)
- DAB2IP (DAB2 interacting protein)
- DAG1 (dystroglycan 1)
- DDAH1 (dimethylarginine dimethylaminohydrolase 1)
- DDR1 (discoidin domain receptor tyrosine kinase 1)
- DENND2B (DENN domain containing 2B)
- DOCK6 (dedicator of cytokinesis 6)
- DOK4 (docking protein 4)
- EGFR (epidermal growth factor receptor)
- EPB41L1 (erythrocyte membrane protein band 4.1 like 1)
- EPB41L4B (erythrocyte membrane protein band 4.1 like 4B)
- EPHA2 (EPH receptor A2)
- ERBB2 (erb-b2 receptor tyrosine kinase 2)
- ERRFI1 (ERBB receptor feedback inhibitor 1)
- GLIS2 (GLIS family zinc finger 2)
- GNA11 (G protein subunit alpha 11)
- GNG12 (G protein subunit gamma 12)
- GPC1 (glypican 1)
- INPP5J (inositol polyphosphate-5-phosphatase J)
- KIAA1217 (KIAA1217)
- KIF12 (kinesin family member 12)
- KIF1C (kinesin family member 1C)
- LAMA5 (laminin subunit alpha 5)
- LAMB2 (laminin subunit beta 2)
- LRIG3 (leucine rich repeats and immunoglobulin like domains 3)
- LRP5 (LDL receptor related protein 5)
- MAGI1 (membrane associated guanylate kinase, WW and PDZ domain containing 1)
- MMP15 (matrix metallopeptidase 15)
- MTARC2 (mitochondrial amidoxime reducing component 2)
- MYO1C (myosin IC)
- NAV2 (neuron navigator 2)
- NFE2L1 (NFE2 like bZIP transcription factor 1)
- NHERF2 (NHERF family PDZ scaffold protein 2)
- NHSL3 (NHS like 3)
- NR2F2 (nuclear receptor subfamily 2 group F member 2)
- NR2F6 (nuclear receptor subfamily 2 group F member 6)
- PCGF2 (polycomb group ring finger 2)
- PLEKHA6 (pleckstrin homology domain containing A6)
- PLXNB1 (plexin B1)
- PPIC (peptidylprolyl isomerase C)
- PTPN21 (protein tyrosine phosphatase non-receptor type 21)
- PTPRF (protein tyrosine phosphatase receptor type F)
- RBFOX2 (RNA binding fox-1 homolog 2)
- RHBDF1 (rhomboid 5 homolog 1)
- RND3 (Rho family GTPase 3)
- RNF128 (ring finger protein 128)
- RTKN (rhotekin)
- S100A16 (S100 calcium binding protein A16)
- SDC1 (syndecan 1)
- SERINC2 (serine incorporator 2)
- SEZ6L2 (seizure related 6 homolog like 2)
- SHB (SH2 domain containing adaptor protein B)
- SHROOM3 (shroom family member 3)
- SLC1A1 (solute carrier family 1 member 1)
- SLC44A3 (solute carrier family 44 member 3)
- SNX7 (sorting nexin 7)
- SOWAHA (sosondowah ankyrin repeat domain family member A)
- SOWAHB (sosondowah ankyrin repeat domain family member B)
- SOX9 (SRY-box transcription factor 9)
- SSTR1 (somatostatin receptor 1)
- STARD13 (StAR related lipid transfer domain containing 13)
- SYT7 (synaptotagmin 7)
- TEAD1 (TEA domain transcription factor 1)
- TEAD3 (TEA domain transcription factor 3)
- TMEM37 (transmembrane protein 37)
- TMEM54 (transmembrane protein 54)
- TMEM61 (transmembrane protein 61)
- TNFRSF21 (TNF receptor superfamily member 21)
- TSPAN1 (tetraspanin 1)
- TSPAN12 (tetraspanin 12)
- UCN3 (urocortin 3)
- UNC13B (unc-13 homolog B)
- USH1C (USH1 protein network component harmonin)
- VWA1 (von Willebrand factor A domain containing 1)
- WFS1 (wolframin ER transmembrane glycoprotein)
- YAP1 (Yes1 associated transcriptional regulator)
